# positive regulation of myeloid leukocyte cytokine production involved in immune response

Organism: Gallus gallus
Source: Gene Ontology annotations
Aspect: biological process
Evidence codes: IEA electronic annotation

Any process that modulates the rate, frequency, or extent of the production of a cytokine that contributes to the immune response.

Genes annotated directly (1):
- MIF (macrophage migration inhibitory factor): involved in, IEA

Further genes annotated to more specific terms (8):
- CD74 (CD74 molecule)
- DDX1 (DEAD-box helicase 1)
- DHX36 (DEAH-box helicase 36)
- KIT (KIT proto-oncogene, receptor tyrosine kinase)
- LAPTM5 (lysosomal protein transmembrane 5)
- NR4A3 (nuclear receptor subfamily 4 group A member 3)
- SEMA7A (semaphorin 7A)
- SIRT1 (sirtuin 1)

Identifier: GO:0061081
Parent terms: is a positive regulation of cytokine production involved in immune response
Regulates: positively regulates myeloid leukocyte cytokine production
Child terms with annotated genes: positive regulation of myeloid dendritic cell cytokine production (2); positive regulation of mast cell cytokine production (2); positive regulation of macrophage cytokine production (4)
